heart process
Homo sapiens, Harmonizome dataset GO Biological Process Annotations 2015

A circulatory system process carried out by the heart. The heart is a hollow, muscular organ, which, by contracting rhythmically, keeps up the circulation of the blood. The heart is a hollow, muscular organ, which, by contracting rhythmically, keeps up the circulation of the blood. (Gene Ontology, GO_0003015)

Link: http://amigo.geneontology.org/amigo/term/GO:0003015
Set type: biological process

Genes (14):
ACE, ACTC1, ATG5, CDC42, GPX1, MYL2, RNLS, RPS6KA2, SGCD, SGCG, SGCZ, SOD1, TNNI3, TRDN
